Disease: Spermatogenic Failure, Nonobstructive, Y-Linked
Species: Homo sapiens
Database: DisGeNET, curated associations
UMLS: C1839071
Class: Disease or Syndrome

Associated genes (16):
- DAZ1 (deleted in azoospermia 1): score 0.30; CTD; 0 papers
- RBMY1A1 (RNA binding motif protein Y-linked family 1 member A1): score 0.30; CTD; 0 papers
- KDM5D (lysine demethylase 5D): score 0.30; CTD; 0 papers
- USP9Y (ubiquitin specific peptidase 9 Y-linked): score 0.30; CTD; 0 papers
- DDX3Y (DEAD-box helicase 3 Y-linked): score 0.30; CTD; 0 papers
- PRY (PTPN13 like Y-linked): score 0.30; CTD; 0 papers
- XKRY (XK related, Y-linked (pseudogene)): score 0.30; CTD; 0 papers
- BPY2 (basic charge Y-linked 2): score 0.30; CTD; 0 papers
- VCY (variable charge Y-linked): score 0.30; CTD; 0 papers
- CDY1 (chromodomain Y-linked 1): score 0.30; CTD; 0 papers
- CDY2A (chromodomain Y-linked 2A): score 0.30; CTD; 0 papers
- DAZ3 (deleted in azoospermia 3): score 0.30; CTD; 0 papers
- DAZ2 (deleted in azoospermia 2): score 0.30; CTD; 0 papers
- HSFY1 (heat shock transcription factor Y-linked 1): score 0.30; CTD; 0 papers
- RPS4Y2 (ribosomal protein S4 Y-linked 2): score 0.30; CTD; 0 papers
- PRY2 (PTPN13 like Y-linked 2): score 0.30; CTD; 0 papers
